# transcription by RNA polymerase II

Organism: Homo sapiens
Source: Gene Ontology annotations
Aspect: biological process
Evidence codes: IBA biological aspect of ancestor; IC inferred by curator; IDA direct assay; IEA electronic annotation; IGI genetic interaction; IMP mutant phenotype; ISS sequence or structural similarity; NAS non-traceable author statement; TAS traceable author statement

The synthesis of RNA from a DNA template by RNA polymerase II (RNAP II), originating at an RNA polymerase II promoter. Includes transcription of messenger RNA (mRNA) and certain small nuclear RNAs (snRNAs).

Genes annotated directly (120):
- ABT1 (activator of basal transcription 1): involved in, TAS PMID:10648625
- ARRB2 (arrestin beta 2): involved in, IDA PMID:16820410
- ATF4 (activating transcription factor 4): involved in, ISS
- ATOH1 (atonal bHLH transcription factor 1): involved in, TAS PMID:8872459
- CBFB (core-binding factor subunit beta): involved in, TAS PMID:8351518
- CCNK (cyclin K): involved in, IDA PMID:22988298; TAS PMID:9632813
- CCNT1 (cyclin T1): involved in, TAS PMID:9499409; IEA
- CCNT2 (cyclin T2): involved in, TAS PMID:9499409; IEA
- CDK12 (cyclin dependent kinase 12): involved in, IDA PMID:22988298
- CDK7 (cyclin dependent kinase 7): involved in, TAS
- CDK9 (cyclin dependent kinase 9): involved in, IDA PMID:28426094
- CEBPD (CCAAT enhancer binding protein delta): involved in, TAS PMID:8314590
- COPS2 (COP9 signalosome subunit 2): involved in, TAS PMID:7776974
- DDX21 (DExD-box helicase 21): involved in, IMP PMID:25470060
- DEAF1 (DEAF1 transcription factor): involved in, TAS PMID:9773984
- DEK (DEK proto-oncogene): involved in, TAS PMID:9050861
- DRAP1 (DR1 associated protein 1): involved in, IBA
- DTX1 (deltex E3 ubiquitin ligase 1): involved in, TAS PMID:9590294
- ELL3 (elongation factor for RNA polymerase II 3): involved in, ISS; IEA
- ELOA2 (elongin A2): involved in, TAS PMID:10692460; IEA
- ERCC2 (ERCC excision repair 2, TFIIH core complex helicase subunit): involved in, TAS PMID:8663148; IDA PMID:9852112; IBA
- ERCC3 (ERCC excision repair 3, TFIIH core complex helicase subunit): involved in, IMP PMID:8663148; IDA PMID:9852112; TAS
- ERCC6 (ERCC excision repair 6, chromatin remodeling factor): involved in, NAS PMID:7664335
- ETS1 (ETS proto-oncogene 1, transcription factor): involved in, IDA PMID:7753825
- ETV1 (ETS variant transcription factor 1): involved in, TAS PMID:7700648
- ETV7 (ETS variant transcription factor 7): involved in, TAS PMID:10828014
- FAM170A (family with sequence similarity 170 member A): involved in, IDA PMID:20162441; ISS; IEA
- FOS (Fos proto-oncogene, AP-1 transcription factor subunit): involved in, TAS PMID:10918580; IEA
- FOXE3 (forkhead box E3): acts upstream of or within, IDA PMID:10652278
- GCM1 (GCM transcription factor 1): involved in, IDA PMID:23867755
- GCM2 (GCM transcription factor 2): involved in, IMP PMID:20190276; IMP PMID:27745835
- GLIS3 (GLIS family zinc finger 3): involved in, ISS
- GMEB2 (glucocorticoid modulatory element binding protein 2): involved in, TAS PMID:10523663
- GTF2A1 (general transcription factor IIA subunit 1): involved in, IDA PMID:27193682; IDA PMID:7724559; IDA PMID:7958900
- GTF2A1L (general transcription factor IIA subunit 1 like): involved in, TAS PMID:10364255
- GTF2A2 (general transcription factor IIA subunit 2): involved in, IDA PMID:27193682; IDA PMID:7724559; IDA PMID:7958900; IDA PMID:8626665
- GTF2B (general transcription factor IIB): involved in, IMP PMID:1517211; IMP PMID:16230532; IMP PMID:1876184; IDA PMID:27193682; 5 more
- GTF2E1 (general transcription factor IIE subunit 1): involved in, IDA PMID:27193682
- GTF2E2 (general transcription factor IIE subunit 2): involved in, IDA PMID:27193682
- GTF2F1 (general transcription factor IIF subunit 1): involved in, TAS PMID:1734283; TAS PMID:7854423
- GTF2F2 (general transcription factor IIF subunit 2): involved in, TAS PMID:7929273; IMP PMID:8662660; IEA
- GTF2H1 (general transcription factor IIH subunit 1): involved in, TAS PMID:9118947; IDA PMID:9852112; IBA
- GTF2H2 (general transcription factor IIH subunit 2): involved in, IDA PMID:27193682; IDA PMID:9852112
- GTF2H3 (general transcription factor IIH subunit 3): involved in, IDA PMID:27193682; IDA PMID:9852112
- GTF2H4 (general transcription factor IIH subunit 4): involved in, IDA PMID:27193682; IDA PMID:9852112; IEA
- GTF2H5 (general transcription factor IIH subunit 5): involved in, IBA
- HSF2BP (heat shock transcription factor 2 binding protein): involved in, TAS PMID:9651507
- IRF9 (interferon regulatory factor 9): involved in, TAS PMID:1630447
- KLF13 (KLF transcription factor 13): involved in, TAS PMID:10023774
- LHX1 (LIM homeobox 1): involved in, ISS; IEA
- MAF (MAF bZIP transcription factor): involved in, TAS PMID:9616139
- MBD1 (methyl-CpG binding domain protein 1): involved in, TAS PMID:9774669
- MED16 (mediator complex subunit 16): involved in, TAS PMID:10198638; IEA
- MED20 (mediator complex subunit 20): involved in, TAS PMID:9933582
- MED4 (mediator complex subunit 4): involved in, IDA PMID:10882111
- MNT (MAX network transcriptional repressor): involved in, TAS PMID:9184233
- NFAT5 (nuclear factor of activated T cells 5): involved in, TAS PMID:10051678
- NFE2L3 (NFE2 like bZIP transcription factor 3): involved in, TAS PMID:10037736
- NFIC (nuclear factor I C): involved in, TAS PMID:8710515
- NFIL3 (nuclear factor, interleukin 3 regulated): involved in, TAS PMID:7565758; IEA
- NFIX (nuclear factor I X): involved in, TAS PMID:7937100
- NFKB1 (nuclear factor kappa B subunit 1): involved in, TAS PMID:1992489
- NFX1 (nuclear transcription factor, X-box binding 1): involved in, TAS PMID:7964459
- NFYA (nuclear transcription factor Y subunit alpha): involved in, TAS PMID:2000400
- NKX2-8 (NK2 homeobox 8): involved in, IDA PMID:9446603
- NKX3-2 (NK3 homeobox 2): involved in, TAS PMID:9344671
- NOCT (nocturnin): involved in, TAS PMID:10521507
- PARP1 (poly(ADP-ribose) polymerase 1): involved in, TAS PMID:10944198
- PAX1 (paired box 1): involved in, TAS PMID:1358810
- PAX5 (paired box 5): involved in, TAS PMID:10524622
- PDX1 (pancreatic and duodenal homeobox 1): involved in, TAS PMID:8954967; IEA
- PIR (pirin): involved in, TAS PMID:9079676
- PKNOX1 (PBX/knotted 1 homeobox 1): involved in, TAS PMID:9479508
- PMF1 (polyamine modulated factor 1): involved in, TAS PMID:10419538
- POLR2A (RNA polymerase II subunit A): involved in, TAS PMID:29849146; NAS PMID:7622068; IDA PMID:9852112; IEA
- POLR2B (RNA polymerase II subunit B): involved in, IDA PMID:9852112
- POLR2C (RNA polymerase II subunit C): involved in, IDA PMID:9852112; IBA
- POLR2D (RNA polymerase II subunit D): involved in, IMP PMID:9528765; IDA PMID:9852112
- POLR2E (RNA polymerase II, I and III subunit E): involved in, IDA PMID:9852112; IBA
- POLR2F (RNA polymerase II, I and III subunit F): involved in, IDA PMID:9852112; IBA
- POLR2G (RNA polymerase II subunit G): involved in, IDA PMID:9852112
- POLR2H (RNA polymerase II, I and III subunit H): involved in, IDA PMID:9852112
- POLR2I (RNA polymerase II subunit I): involved in, IDA PMID:9852112
- POLR2J (RNA polymerase II subunit J): involved in, IDA PMID:9852112; IEA; IBA
- POLR2J2 (RNA polymerase II subunit J2): involved in, IEA; IBA
- POLR2J3 (RNA polymerase II subunit J3): involved in, IEA; IBA
- POLR2K (RNA polymerase II, I and III subunit K): involved in, TAS PMID:7651387; IDA PMID:9852112
- POLR2L (RNA polymerase II, I and III subunit L): involved in, IDA PMID:9852112; IBA
- RBMX (RNA binding motif protein X-linked): involved in, IDA PMID:21327109
- RREB1 (ras responsive element binding protein 1): involved in, TAS PMID:8816445
- SNAPC2 (small nuclear RNA activating complex polypeptide 2): involved in, TAS PMID:8524284
- SNAPC3 (small nuclear RNA activating complex polypeptide 3): involved in, TAS PMID:7715707
- SOX5 (SRY-box transcription factor 5): involved in, TAS PMID:8812465
- SUPT16H (SPT16 homolog, facilitates chromatin remodeling subunit): involved in, TAS PMID:10421373; IEA
- SUPT3H (SPT3 homolog, SAGA and STAGA complex component): involved in, TAS PMID:9787080; IEA
- TAF1 (TATA-box binding protein associated factor 1): involved in, IGI with UniProtKB:Q60544 PMID:9660973; IEA
- TAF10 (TATA-box binding protein associated factor 10): involved in, IC PMID:7729427
- TAF11 (TATA-box binding protein associated factor 11): involved in, IC PMID:7729427
- TAF12 (TATA-box binding protein associated factor 12): involved in, TAS PMID:7729427
- TAF13 (TATA-box binding protein associated factor 13): involved in, IC PMID:7729427; IEA; IBA
- TAF1A (TATA-box binding protein associated factor, RNA polymerase I subunit A): involved in, TAS PMID:7801123
- TAF1C (TATA-box binding protein associated factor, RNA polymerase I subunit C): involved in, TAS PMID:7801123
- TAF4 (TATA-box binding protein associated factor 4): involved in, TAS PMID:8942982
- TAF5L (TATA-box binding protein associated factor 5 like): involved in, TAS PMID:9674425
- TAF6 (TATA-box binding protein associated factor 6): involved in, NAS PMID:7667268
- TAF7 (TATA-box binding protein associated factor 7): involved in, IDA PMID:11592977; IDA PMID:18391197; IDA PMID:7824954
- TBP (TATA-box binding protein): involved in, TAS PMID:2194289; TAS PMID:2363050; IMP PMID:27193682; IDA PMID:7724559; 1 more
- TBPL1 (TATA-box binding protein like 1): involved in, TAS PMID:10220372
- TCFL5 (transcription factor like 5): involved in, TAS PMID:9763657
- TFDP1 (transcription factor Dp-1): involved in, IMP PMID:27825926
- THRA (thyroid hormone receptor alpha): involved in, IDA PMID:8710870; IDA PMID:9653119
- TRIM24 (tripartite motif containing 24): involved in, TAS PMID:9115274
- TRIP11 (thyroid hormone receptor interactor 11): involved in, TAS PMID:9256431
- TRIP13 (thyroid hormone receptor interactor 13): involved in, TAS PMID:7776974
- TSC22D1 (TSC22 domain family member 1): involved in, TAS PMID:9022669
- XBP1 (X-box binding protein 1): involved in, ISS
- YBX2 (Y-box binding protein 2): involved in, TAS PMID:10100484
- ZBTB7B (zinc finger and BTB domain containing 7B): involved in, TAS PMID:7937772
- ZNF141 (zinc finger protein 141): involved in, TAS PMID:8268908
- ZNF345 (zinc finger protein 345): involved in, TAS PMID:9278146

Genes annotated directly: involved in, IEA (21):
BRF2, EDN1, ELOA, FOSB, GTF2I, GTF2IRD1, HNF1A, JUND, LDB1, NFKBIZ, NKX6-1, PRDM4, PRRX1, RPAP1, SCAF1, SNAPC5, TAF1L, TAF3, TAF9B, TBPL2, ZNF768

Further genes annotated to more specific terms (221):
ADRM1, AICDA, ANXA2, APEX1, APOBEC1, APOBEC2, APOBEC3A, APOBEC3C, APOBEC3F, ARID1A, ARID1B, ARID5B, ARMC5, ASF1A, ASF1B, ASH2L, ATAD2, ATAD2B, ATF2, BRD2, BRD3, BRD7, C5AR1, CCNH, CDC73,
CDK11A, CDK11B, CREB1, CTCFL, CTDP1, CTR9, DPY30, DR1, E2F2, E2F3, EAF1, EAF2, EGR1, ELL, ELL2, ELOB, ELOC, ELOF1, ELP2, ENY2, EP300, EP400P1, EPOP, ESR1, FAM47E,
FLNA, GLYR1, GTF2H2C, HEMK2, HIRA, HLTF, ICE1, ICE2, INTS1, INTS10, INTS11, INTS12, INTS13, INTS14, INTS15, INTS2, INTS3, INTS4, INTS5, INTS6, INTS7, INTS8, INTS9, IWS1, KAT2B,
KAT7, KAT8, KDM1B, KDM5A, KMT2A, LEO1, LINC02218, MACROH2A1, MAZ, MED1, MED10, MED11, MED14, MED15, MED17, MED18, MED19, MED21, MED22, MED23, MED24, MED25, MED26, MED27, MED28,
MED29, MED30, MED31, MED6, MED7, MED8, MED9, MEN1, MNAT1, MYOCD, NCBP1, NCBP2, NCBP3, NCOA1, NCOA2, NELFA, NELFB, NELFCD, NELFE, NOC2L, NR1H2, NR1H3, OGG1, PADI2, PAF1,
PCF11, PCID2, PHF2, POLR2M, PPARG, PPARGC1A, PPP1CA, PPP1R10, PPP2CA, PPP2R1A, PRMT3, RAD54L2, RARA, RBBP5, RBM14, RBX1, RPRD1A, RPRD1B, RTF1, RXRA, RXRB, S100A10, SART3, SCAF8, SETD2,
SETX, SGF29, SIRT7, SKIC8, SMARCA4, SMARCB1, SMARCD1, SNAPC1, SNAPC4, SOX10, SPHK2, SPI1, SSRP1, SSU72, SSU72L1, SSU72L2, SSU72L3, SSU72L4, SSU72L5, SSU72L6, SUB1, SUPT4H1, SUPT5H, SUPT6H, TAF11L10,
TAF11L11, TAF11L12, TAF11L13, TAF11L14, TAF11L2, TAF11L3, TAF11L4, TAF11L5, TAF11L6, TAF11L7, TAF11L8, TAF11L9, TAF2, TAF4B, TAF5, TAF6L, TAF7L, TAF8, TAF9, TCEA1, TCEA2, TCEA3, TCEANC, TCEANC2, TET1,
TET2, TET3, TFCP2, THRB, TOX4, TP53, TRMT112, TTF2, USP15, USP21, VDR, VPS72, WBP2, WDR5, WDR82, XRN2, ZBTB1, ZC3H8, ZIC3, ZMYND11, ZNHIT1

Identifier: GO:0006366
Synonyms: transcription from Pol II promoter; transcription from RNA polymerase II promoter
Parent terms: is a DNA-templated transcription
Child terms with annotated genes: RNA polymerase II promoter clearance (9); transcription initiation at RNA polymerase II promoter (175); transcription elongation by RNA polymerase II (61); termination of RNA polymerase II transcription (14); mRNA transcription by RNA polymerase II (44); snRNA transcription by RNA polymerase II (12); transcription pausing by RNA polymerase II (6)
